Organism: Xenopus tropicalis
Source: Gene Ontology annotations
Aspect: biological process
Evidence codes: IBA biological aspect of ancestor

Genes annotated directly (1):
- chst15 (carbohydrate (N-acetylgalactosamine 4-sulfate 6-O) sulfotransferase 15): involved in, IBA

Further genes annotated to more specific terms (16):
pck2, pc, fbp1l, ppargc1a, g6pc1.3, sord, pgk1, fbp2, fbp1, g6pc3, tpi1, LOC116406747, g6pc1.2, gpi, pck1, g6pc1

GO term: hexose biosynthetic process
The chemical reactions and pathways resulting in the formation of hexose, any monosaccharide with a chain of six carbon atoms in the molecule.
Identifier: GO:0019319
Synonyms: hexose anabolism; hexose biosynthesis; hexose formation; hexose synthesis
Parent terms: is a hexose metabolic process; is a monosaccharide biosynthetic process
Child terms with annotated genes: gluconeogenesis (15); fructose biosynthetic process (1)
